GOBP_BLOOD_VESSEL_MORPHOGENESIS
Homo sapiens, MSigDB 2026.2.Hs, GO biological process

blood vessel morphogenesis

Exact source: GO:0048514

Members (610):
NOTCH2, PDCD10, EFNB2, KLK3, ANGPTL3, SOX18, MIR503, GPLD1, ANGPT2, HSPB1, C1GALT1, ROBO1, AKT3, ANGPT1, PDGFRB, TGFBI, CREB3L1, ADAMTS1, CCN6, EPAS1, MIR492, TSPAN18, AGGF1, CRIPTO3, LRP5,
MCAM, EDNRA, MIR200B, MIR451A, MIRLET7F1, BRCA1, PTGIS, NR4A1, CCBE1, NOTCH4, SPARC, MYH9, VASH2, PIK3CD, PARVA, MIR31, MIR1224, FGFR2, ANXA3, EMILIN2, NF1, TMIGD2, TLR3, ERBB2, RNF213,
SYNJ2BP, SEMA3E, NRCAM, HOXA5, HYAL1, MIR126, CLIC3, RHOA, ADM, MIR375, ADAMTS9, MIR885, TNF, ITGB8, EFNA3, CLDN5, SPRY2, ISM1, SERPINF2, ATP5F1B, IL10, SLIT2, GRN, CDH5, NAXE,
TNFSF12, HSPG2, ASB4, C3AR1, KLF4, THBS4, PRKX, ROBO4, AKT1, JUP, CIB1, ALOX5, NPPC, QKI, DLL1, MIR125B1, MIR1908, MIR296, ROCK2, CD36, PML, GJA5, SPTBN4, LOX, EPN2,
ADGRB1, SRF, TNFAIP3, ADTRP, MIR21, AGO1, HHEX, PF4, TNNI3, PRKCB, SERPINE1, MIR320A, CCL11, MIR24-1, EMILIN1, TNFRSF12A, MIR199A1, MIR34B, MIR10B, STAT1, PIK3C2A, RUNX1, NRARP, MIR99B, PKNOX1,
MEIS3, ADGRG1, OTULIN, PLCG1, HMGA2, CAMP, RAPGEF3, CTNND1, HOXB13, MIR15B, AQP1, EPHB4, TMEM100, FZD4, SLC1A1, MIR19A, F3, EPN1, NUCLEOLIN, ITGAV, MIR217, FGF18, MIR30C1, GLMN, SPINK5,
BCAM, NRP2, MIR15A, HOXA3, HSPB6, TBX4, MIR200C, PKM, MIR150, MIR145, PPP1R16B, CARD10, SRPX2, THBS2, GATA2, FOXC2, PROX1, RHOJ, SEMA5A, RLN2, IGFBP7, STARD13, CASP8, GTF2I, PAXIP1,
STAB2, APOD, TGFBR3, KRT1, EDN1, CCM2, MTDH, MIR377, HMOX1, MIR206, EPGN, IL17F, XBP1, SEMA6A, APOLD1, MIR27A, HPSE, ADGRB3, JAM3, PDCD6, MIR149, NUS1, CRIPTO, EPHB2, CMA1,
ZNF354C, FLT1, GPNMB, SRPK2, EHD4, MIR18A, RAMP1, FOXN1, COL4A2, MIR424, THY1, TEK, NOTCH1, AMOTL1, MIR483, SOX4, EPHA2, AMOT, MMP14, ERAP1, HIPK2, PIK3R6, ACVRL1, GAB1, CALCRL,
PLXDC1, MIR497, FGF2, ACTG1, HDAC5, PROK2, SLC12A6, IL1B, PIK3CG, MIR378A, GHSR, WNT5A, MIR210, FOXC1, MIR17, CLEC14A, HPGD, PRCP, C5, CUL7, NPR2, HMGB1, SARS1, APELA, MIR138-1,
MIR495, MIR505, FOXO4, ESM1, MYDGF, E2F7, RAPGEF2, MIR361, ECM1, MIR34C, BMPER, PDGFRA, RTN4, HK2, NGFR, HOXA7, SYK, RRAS, RAMP2, MIR29C, COL4A3, PTK2B, AGTR1, ADGRA2, CXCL13,
MIR494, VEGFA, KDR, DSG2, DDAH1, MIR2355, FBN1, MIR20B, ACKR3, LDLR, MIR20A, MIR222, MIR137, CFC1, EPHB3, CNMD, PLK2, HEY2, IL12B, TERT, MEIS3P1, SMAD1, CXCL10, ANXA2, ZNF304,
CAV1, GREM1, HAND1, RIN2, HDAC7, IL12A, AGO2, GHRL, ADAM8, JAK1, MIR205, ECSCR, E2F2, FGFBP1, SLC12A2, NODAL, IL6, SP1, MIRLET7A1, RNH1, VEGFB, CD34, ADAM12, HAS2, MIR640,
HDAC9, MECP2, CYP1B1, DAG1, MIA3, PACSIN2, SERPINF1, GATA4, EPHA1, NOX1, MIR30A, PLXND1, ANGPT4, DAB2IP, VEGFC, MIR19B1, MIR185, THBS1, MIR132, MIR1-1, MMRN2, AIMP1, RELA, ITGA5, SEMA4A,
LEP, SMAD7, PGF, MIR10A, ABCC8, NOX5, ATP5IF1, NRP1, PGK1, CD40, DSP, MIR196A1, ADIPOR2, FYN, MIR101-1, ID1, NKX2-5, S100A1, NOS3, KLF2, OR10J5, PRL, MIR130A, HIF1A, NOTCH3,
MIR939, APLNR, RORA, HEY1, TBX2, ITGB2, MIR16-1, CHRNA7, EIF2AK3, PTPRM, JCAD, MIR26A1, PTK2, MIR221, CXCL8, SULF1, LRG1, BLOC1S6, TCF21, HTN1, ETS1, HIPK1, FGF10, TBX5, TGFB1,
HOXB3, S100A7, HRG, FGF1, DCN, FOXH1, SAT1, MINAR1, NDNF, ITGB1BP1, NFE2L2, MYLK, MICALL1, MINAR2, COL18A1, PTGS2, MIR30B, NOG, MIR29B1, CFC1B, ZG16B, GDF2, PDCL3, CXCR3, WT1,
CCR2, PDE3B, MIR106B, EGR3, SLC31A1, ITGB1, AAMP, MIRLET7B, SHC1, JMJD6, TBX20, TNN, HGS, CYBB, SP100, YJEFN3, MIR34A, NFATC3, TGM2, WNK1, ITGA2B, PAK4, ANG, RASIP1, MIR487B,
LOXL2, EPHB1, MEOX2, DLL4, NPPB, RAP1A, PIK3CB, GADD45A, RASA1, TGFBR2, STAB1, STRA6, APOH, FOXF1, VASH1, HLA-G, PKD2, CTNNB1, C3, MIR92A1, RECK, TNMD, ABL1, MDK, WNT7B,
STIM1, PRKD2, FUT1, GNAI2, PANK2, ITGB3, CD160, SHH, ITGAX, GPR15, TJP1, GATA6, WNT4, PXDN, MED1, CCR3, FBLN5, TWIST1, ATP2B4, TIE1, BMP4, MIR342, HOXA1, BMPR1A, MIR212,
NTRK1, SMOC2, PDGFA, LRP1, FLT4, MIRLET7G, UCN2, GLUL, ANXA1, TBX1, JAG1, PPARG, MMP2, SASH1, PTPRB, RHOB, FASLG, TSPAN12, PIK3R3, AMOTL2, MIR214, KRIT1, C5AR1, PTPN6, MIR410,
MIR143, ANGPTL4, LEPR, ROCK1, MIR23A, YWHAZ, EGFL7, MIR125A, PRKCA, ISL1, ADGRB2, MIR30E, ADGRG6, TGFB2, MIR199B, IL1A, ADM2, ATF2, SFRP2, SOX17, CDH13, JMJD8, MIR22, CHRD, CEMIP2,
MIR146A, SCG2, MAP2K5, RBPJ, EMP2, SPRED1, ZC3H12A, FOLR1, RSPO3, E2F8, LRP2, NINJ1, MIR27B, RGCC, ENPEP, PRKD1, NRXN3, SIRT6, TFAP2B, PDPK1, TMEM201, EGF, CEACAM1, EFEMP2, CCN3,
MIR1298, EMC10, SFRP1, MIR181B1, SPHK1, WARS1, FOXJ2, NPR1, TMEM215, COL3A1, HIF1AN, ENG, EGFL8, TBXA2R, MEIS1, EFNA1, CCL24, EDN2, CCL2, COL4A1, IL18, NRXN1, MIR153-1, TGFBR1, BTG1,
MIR193A, CHI3L1, HES1, SIRT1, MIR29A, VEGFD, MIR329-1, CD93, S1PR1, EGLN1
